# Dynamin-like gtpases (DLGTP)

Organism: Drosophila melanogaster
Source: FlyBase gene groups

Members (3):
- Drp1 (Dynamin related protein 1)
- Opa1 (Optic atrophy 1)
- shi (shibire)

Identifier: FBgg0001571
Parent terms: subgroup of Gtpases (GTPASE)
